Set: Plasmacytoid Dendritic Cell, human - Spleen
Species: Homo sapiens
Database: Enrichr library HuBMAP ASCTplusB augmented 2022
Set type: marker genes of a cell type
Resource: https://hubmapconsortium.github.io/ccf-asct-reporter/

Genes (104):
ABCA8, ACTMAP, ACVRL1, AGAP6, ARHGAP29, ARHGEF12, BCL2L2, BHLHE40, C14orf132, C1S, C2, C4A, CAPN10, CAPS, CARS2, CAV2, CCDC120, CCDC137, CDCP1, CDH6, CLDN15, CLEC12A, CLEC4C, CMTM1, CRIM1,
CTNS, DENND2B, DHX37, DHX58, DISC1, DLC1, DMPK, DOCK5, DOCK6, EPHX1, EXT1, FCER1G, FCHO2, FMNL2, FO538757.1, FZD4, HAVCR2, HSD3B7, IER3, IL3RA, ITGAV, ITGAX, KALRN, KATNIP, KCNJ10,
KREMEN1, LAMB1, LILRB5, MINDY1, MYH11, NCKAP1, NFIB, NR1H3, NRP1, P3H2, PAK4, PAPLN, PBX1, PCDH12, PFKFB2, PHETA2, PITPNM3, PLEKHG5, PLEKHH3, PLOD3, PRKCSH, PTPRS, RIN2, RNF213, RXRA,
SAFB, SAMHD1, SCUBE2, SDC3, SELENOP, SEMA6A, SHE, SLC25A34, SLC7A8, SLCO2B1, SLFN12, SLX4, SNX15, SORBS1, SPRED1, SRGAP1, SRGAP2, SYNPO, TIMP1, TJP1, TMTC1, TNC, TNS1, TNS2, TPM1,
WSCD1, ZCCHC24, ZNF589, ZNF707
